Organism: Homo sapiens
Source: Harmonizome dataset HPO Gene-Disease Associations
Set type: phenotype
Association: gene-phenotype associations by mapping disease genes to disease phenotypes
Measurement: association by data aggregation

Genes (11):
APC CDKN2A ERBB2 MLH1 MSH2 MSH6 NF1 NF2 PMS2 TSC1 TSC2

Gene set: abnormality of the astrocytes
An abnormality of astrocytes. (Human Phenotype Ontology, HP_0100707)
Link: http://compbio.charite.de/hpoweb/showterm?id=HP:0100707
